protein sequestering activity (GO:0140311)
Mus musculus, miEAA, GO Annotations indirect mature

microRNAs (58):
- mmu-let-7b-5p
- mmu-miR-10b-5p
- mmu-miR-1187
- mmu-miR-126a-3p
- mmu-miR-126a-5p
- mmu-miR-149-5p
- mmu-miR-155-5p
- mmu-miR-188-3p
- mmu-miR-1894-3p
- mmu-miR-1950
- mmu-miR-1970
- mmu-miR-22-3p
- mmu-miR-223-3p
- mmu-miR-291a-3p
- mmu-miR-291b-3p
- mmu-miR-294-3p
- mmu-miR-295-3p
- mmu-miR-297b-3p
- mmu-miR-29a-3p
- mmu-miR-29b-3p
- mmu-miR-29c-3p
- mmu-miR-301b-3p
- mmu-miR-302d-3p
- mmu-miR-3057-3p
- mmu-miR-30e-5p
- mmu-miR-324-5p
- mmu-miR-329-3p
- mmu-miR-340-5p
- mmu-miR-362-3p
- mmu-miR-377-3p
- mmu-miR-425-5p
- mmu-miR-451a
- mmu-miR-466a-3p
- mmu-miR-466a-5p
- mmu-miR-466d-3p
- mmu-miR-466d-5p
- mmu-miR-466e-3p
- mmu-miR-466e-5p
- mmu-miR-466f-3p
- mmu-miR-466i-5p
- mmu-miR-466k
- mmu-miR-466l-3p
- mmu-miR-466l-5p
- mmu-miR-466m-3p
- mmu-miR-466n-3p
- mmu-miR-466o-3p
- mmu-miR-466p-5p
- mmu-miR-467g
- mmu-miR-5110
- mmu-miR-590-3p
- mmu-miR-599
- mmu-miR-669f-3p
- mmu-miR-669m-3p
- mmu-miR-758-3p
- mmu-miR-7b-5p
- mmu-miR-881-3p
- mmu-miR-9-5p
- mmu-miR-96-5p
